uterine carcinosarcoma (part 2 of 2)
Homo sapiens, Rat Genome Database disease ontology annotations

A uterine body mixed cancer that has material basis in both endometrial carcinoma and sarcoma.

Identifier: DOID:6171
Synonyms: Carcinosarcoma of uterus; malignant mixed mesodermal (Mullerian) tumor; malignant mixed Mullerian tumor; Malignant mixed Mullerian tumour of uterus; mixed mesodermal (Mullerian) tumor; mixed mullerian sarcoma of uterus
Parent terms: is a uterine body mixed cancer; is a carcinosarcoma
Evidence codes: EXP inferred from experiment; IAGP association of genotype and phenotype; IEP expression pattern

Genes annotated directly: IAGP from ClinVar, continued:
CELA3B, CELF3, CELF4, CELF5, CENPP, CEP104, CEP112, CEP131, CEP162, CEP170B, CEP192, CEP250, CEP43, CEP72, CEP85L, CEP89, CEP95, CERK, CERS4, CFAP100, CFAP107, CFAP144, CFAP20, CFAP221, CFAP46,
CFAP61, CFAP69, CFDP1, CGA, CGB7, CHD2, CHD4, CHD5, CHD7, CHD9, CHEK2, CHLSN, CHMP1A, CHMP4A, CHORDC1, CHRD, CHRNA10, CHRNB3, CHST12, CHST5, CHST6, CHSY1, CIB2, CIBAR1, CIBAR2,
CILK1, CIMIP1, CIRSR, CKAP2L, CKM, CLBA1, CLCN2, CLCNKB, CLEC16A, CLK1, CLNS1A, CLPP, CLPS, CLSTN1, CLSTN3, CLTC, CLUH, CMC1, CMC2, CMIP, CNBD1, CNDP2, CNN3, CNOT10, CNOT12,
CNOT3, CNOT6L, CNOT9, CNP, CNST, CNTLN, CNTN3, CNTNAP4, CNTNAP5, COL11A1, COL11A2, COL14A1, COL16A1, COL18A1, COL19A1, COL1A2, COL20A1, COL21A1, COL22A1, COL23A1, COL24A1, COL25A1, COL26A1, COL27A1, COL28A1,
COL3A1, COL5A3, COL6A5, COL8A2, COLGALT2, COMMD4, COMMD7, COP1, COPB2, COPG1, COPG2, COPS5, COQ5, CORO1B, CORO6, COX5A, COX7A2, CPA4, CPLANE1, CPLX1, CPNE7, CPSF1, CPSF6, CPSF7, CPVL,
CPXM1, CPXM2, CPZ, CR1, CRACR2A, CREBBP, CRELD2, CREM, CRIP2, CRMA, CRNKL1, CRTAC1, CRY2, CRYGN, CS, CSE1L, CSGALNACT2, CSK, CSMD1, CSMD2, CSMD3, CSPP1, CSRP2, CT45A5, CTDSP2,
CTDSPL2, CTLA4, CTNNA2, CTNNA3, CTNNB1, CTNNBL1, CTSC, CTSV, CTTN, CUL3, CUL5, CXADR, CXXC1, CYB5R1, CYB5R2, CYB5R3, CYBRD1, CYP1B1, CYRIB, CYTH1, DAAM2, DAB2, DAGLB, DAPK1, DAPL1,
DAPP1, DBNL, DBX2, DCAF13, DCDC1, DCDC2, DCHS2, DCP2, DCTN5, DCXR, DDA1, DDR1, DDTL, DDX11, DDX17, DDX23, DDX24, DDX46, DDX47, DDX5, DDX50, DDX51, DDX54, DDX55, DDX56,
DDX60, DDX60L, DEAF1, DECR1, DENND1B, DENND1C, DENND4A, DEPDC1, DERL1, DEUP1, DFFB, DGKG, DGKH, DGKI, DHPS, DHRS11, DHRS12, DHRS3, DHRS4, DHRS4L2, DHRS7B, DHTKD1, DHX34, DHX37, DHX57,
DHX9, DIABLO, DIP2A, DIP2B, DIS3L2, DLG2, DLGAP1, DLGAP5, DLX1, DMKN, DMRT3, DNA2, DNAAF10, DNAAF5, DNAAF9, DNAH10, DNAH14, DNAH5, DNAH6, DNAH8, DNAJA3, DNAJB13, DNAJC10, DNAJC14, DNAJC19,
DNAJC24, DNAJC8, DNAL1, DNALI1, DNASE1, DNHD1, DNM1L, DNTTIP2, DOCK1, DOCK10, DOCK11, DOCK7, DOCK9, DOK4, DOLPP1, DOP1B, DPP10, DPP6, DPP7, DPP8, DPY19L1, DPY19L2, DPY19L4, DPYD, DRC12,
DRC7, DRC8, DRICH1, DROSHA, DRP2, DSCAML1, DSCR4, DSE, DTNBP1, DTX2, DUS3L, DUSP16, DUSP19, DVL3, DYNC1H1, DYNC2H1, DZIP1L, EBF2, EBF4, EBNA1BP2, ECD, ECPAS, EDARADD, EDNRA, EED,
EEF1A2, EEF1AKMT2, EEF1B2, EEF2, EFCAB13, EFCAB7, EFHB, EFL1, EFNA5, EFNB3, EGFLAM, EHMT1, EHMT2, EIF1, EIF2AK1, EIF2B4, EIF2D, EIF3C, EIF3D, EIF4A3, EIF4G2, EIF4G3, EIF5A2, ELAC1, ELAC2,
ELAPOR2, ELMOD1, ELN, ELOVL1, ELP6, ELSPBP1, EMC2, EMID1, EMILIN1, EML6, EMSY, ENGASE, ENOX1, ENTPD7, ENTPD8, ENTREP2, ENY2, EOLA1, EPB41L1, EPB41L2, EPB41L3, EPB41L5, EPCIP, EPHA1-AS1, EPHA10,
EPHX2, EPHX4, EPN2, EPOR, EPRS1, EPS15, EPS15L1, EPS8L1, EPYC, ERBB3, ERC1, ERCC2, ERCC6L2, ERGIC1, ERI1, ERO1B, ERVV-2, ESD, ESPL1, ESYT2, ETAA1, ETNK1, ETV3L, EVC, EVC2,
EXD3, EXO1, EXOC2, EXOC6, EXOSC2, EXOSC5, EYA2, EZH1, EZR, F2R, FAAP100, FADS1, FADS2, FAIM2, FAM110C, FAM111B, FAM117A, FAM117B, FAM135A, FAM135B, FAM13C, FAM168B, FAM169A, FAM171B, FAM174C,
FAM182A, FAM184B, FAM186B, FAM204A, FAM228B, FAM241B, FAM3A, FAM3B, FAM3C, FAM3D, FAM53A, FAM66C, FAM76A, FAM76B, FAM78A, FAM95A, FAM9C, FANCA, FANCD2, FANCL, FANK1, FAP, FARP1, FARS2, FASTKD1,
FAT3, FAXDC2, FBF1, FBH1, FBLN1, FBLN2, FBLN7, FBN3, FBRSL1, FBXL15, FBXL19, FBXO10, FBXO27, FBXO36, FBXO43, FBXO47, FBXO5, FBXO8, FBXW2, FBXW5, FBXW8, FCGR2C, FCHSD1, FCN3, FCSK,
FDXR, FECH, FER, FER1L5, FES, FEZ1, FEZ2, FGD2, FGD3, FGFBP2, FGFR1OP2, FGFR3, FGGY, FHAD1, FHIP2B, FHL3, FIGLA, FIP1L1, FKBP11, FKBP15, FKBP9, FLT3, FLVCR1, FMN2, FMNL3,
FMO1, FN3KRP, FNBP1, FNBP4, FNDC1, FOCAD, FOXK2, FOXRED1, FRA10AC1, FRMD4B, FRMD6, FRMPD1, FRRS1, FTCDNL1, FTSJ3, FUCA2, FUT1, FUT5, FUZ, FXR2, FXYD7, FYTTD1, FZD10-AS1, FZD6, GAA,
GABPB2, GABRA5, GABRB3, GADD45G, GAGE10, GAL, GAL3ST4, GALK1, GALNT11, GALNT14, GALNT17, GALNT9, GAPDH, GAPVD1, GAREM1, GAREM2, GARNL3, GARS1, GART, GASK1A, GBGT1, GBP1, GCDH, GCFC2, GCN1,
GCNT1, GCSAML, GDF6, GEM, GEMIN2, GET4, GFPT2, GGA1, GGA3, GGACT, GGCX, GHRLOS, GIMAP8, GINS1, GIPR, GJB7, GK5, GKAP1, GLB1L2, GLG1, GLI3, GLTPD2, GLUD1, GLYATL2, GLYCTK,
GMPS, GNA15, GNAI2, GNG12, GNL2, GNRH2, GOLGA3, GOLIM4, GOLT1A, GOLT1B, GOT1L1, GPATCH1, GPATCH3, GPATCH4, GPBP1, GPLD1, GPR107, GPR161, GPR180, GPR37, GPR63, GPRC5A, GPSM1, GRAMD1A, GRASLND,
GRB14, GRB2, GREM1, GRID2, GRIN2B, GRIN2D, GRIN3B, GRIP2, GRK2, GRK4, GRM8, GRSF1, GRTP1, GSK3A, GSKIP, GSTM4, GSTZ1, GTF2F1, GTF2F2, GTF2H3, GTF2H4, GTF2H5, GTF3C3, GTPBP2, GTPBP4,
GTSE1, GUCY2C, GXYLT1, GXYLT2, GYPA, GYPC, GYS1, GZMB, H1-10-AS1, H2AZ2, H3C4, HACL1, HAGHL, HAPLN3, HAUS7, HCCS, HCFC2, HCG22, HCG27, HCLS1, HCN2, HDAC2, HDAC4, HDAC7, HDDC2,
HDGFL2, HDLBP, HDX, HEATR1, HEATR6, HECW2, HELLS, HELQ, HELZ2, HEMK1, HERC2, HERPUD1, HIF1AN, HIF3A, HIKESHI, HIP1, HJURP, HLA-A, HLA-C, HLA-DMB, HLA-DOB, HLA-DQA2, HLCS, HLTF, HLX,
HM13, HMCN1, HMMR, HMOX1, HMSD, HNRNPC, HNRNPDL, HNRNPL, HOOK2, HOXD3, HPN-AS1, HPS4, HPS5, HPX, HRH3, HS3ST4, HSD11B1L, HSD17B10, HSD17B14, HSF4, HSP90AB1, HSPA4, HSPA8, HSPA9, HSPBAP1,
HSPD1, HSPH1, HTR2A, HTT, HUWE1, ICAM2, ICAM3, ICE1, IDH2, IER3IP1, IFI44L, IFI6, IFNLR1, IFRD1, IFTAP, IGF2-AS, IGF2BP2, IGF2R, IGFBP2, IGFBP7, IGSF10, IGSF8, IGSF9, IGSF9B, IKBIP,
IKBKE, IL11RA, IL13RA1, IL13RA2, IL1A, IL1R2, IL1RAP, IL1RN, IL27RA, IL32, IL34, IL36G, IL4I1, IL4R, IL5RA, IMPDH2, INCENP, INF2, ING3, ING5, INHA, INO80C, INO80D, INPP4B, INPP5A,
INPP5B, INPP5E, INSIG2, INTS1, INTS10, INTS2, INTS3, INTS6, INTS6L, INVS, IP6K1, IP6K3, IPO5, IPO8, IPO9, IQCB1, IQCE, IQGAP2, IQGAP3, IQSEC2, IRAG2, IRF5, IRF7, IRF8, ISLR,
ISOC2, ITCH, ITGA3, ITGA8, ITGA9, ITGAE, ITGB3, ITGB5, ITIH4, ITIH5, ITLN2, ITPA, ITPR3, ITSN1, ITSN2, IVNS1ABP, JAG2, JAGN1, JAKMIP2, JAKMIP3, JAM2, JAML, JMJD6, JMJD8, JPH1,
JPH4, JSRP1, KALRN, KANK4, KANSL2, KANSL3, KASH5, KAT2A, KATNBL1, KCNA7, KCNE1, KCNJ4, KCNK16, KCNMA1, KCNMB4, KCNQ5, KCNT1, KCNT2, KCTD13, KCTD5, KDELR2, KDM2A, KDM3A, KDM4A, KDM4B,
KDM5A, KDSR, KEL, KHSRP, KIAA0586, KIAA1210, KIAA1217, KIAA1328, KIAA1755, KIF13A, KIF17, KIF19, KIF1B, KIF21B, KIF22, KIF26B, KIF27, KIF2C, KIF3A, KIF3C, KIF5B, KIF6, KIFC2, KIN, KIRREL3-AS3,
KLF11, KLF4, KLF7, KLF8, KLHDC1, KLHDC3, KLHDC4, KLHL17, KLHL24, KLHL3, KLK1, KLK10, KLK14, KLRC1, KLRD1, KMO, KMT5B, KNOP1, KNSTRN, KNTC1, KPNB1, KRABD3, KRAS, KREMEN2, KRI1,
KRT31, KRT40, KRT72, KRT78, KRT79, KRT8, KRTCAP3, KRTDAP, KSR1, KYAT3, L3HYPDH, LAD1, LAGE3, LAMB1, LAMB4, LAMC1, LAMC2, LAPTM4B, LAT2, LBR, LCMT1, LCN10, LCN8, LCOR, LDHA,
LDHB, LEFTY1, LHX1, LILRA1, LILRB1, LILRB2, LILRB4, LIME1, LIMK2, LIN28B, LIN37, LIN7C, LINC00261, LINC00269, LINC00348, LINC00443, LINC00486, LINC00539, LINC00574, LINC00575, LINC00578, LINC00598, LINC00664, LINC00667, LINC00693,
LINC00838, LINC00907, LINC00922, LINC00930, LINC00971, LINC01559, LINC02145, LINC02453, LINC02891, LINC02898, LINC03040, LIPT1, LMBRD1, LMF2, LMLN, LMNA, LMNB1, LNCOC1, LNPEP, LNX1, LOC643406, LONP1, LOXHD1, LOXL2, LPAR1,
LPP, LRBA, LRCH1, LRCH4, LRIG2, LRIG3, LRMDA, LRP10, LRP1B, LRP6, LRPAP1, LRRC1, LRRC15, LRRC28, LRRC34, LRRC37A3, LRRC37B, LRRC39, LRRC40, LRRC46, LRRC55, LRRC56, LRRC74B, LRRIQ1, LRRK1,
LRRK2, LRTM3, LRWD1, LSG1, LSM1, LSM14B, LSM5, LSM6, LSMEM1, LTBP1, LTBP4, LUC7L3, LUZP2, LYAR, LYPD5, LYRM7, LYSMD4, LYST, LZTR1, LZTS3, MACO1, MACROH2A2, MAD1L1, MAD2L2, MAG,
MAGEA6, MAGEC3, MAGI2, MAGI3, MAK, MAK16, MAN1A2, MAN2A1, MAN2B2, MANBAL, MAP2K5, MAP3K2, MAP3K21, MAP3K6, MAP3K7, MAP4K3, MAPK10, MAPK6, MAPKAPK3, MAPT, MARCHF3, MAST2, MAST3, MATN2, MAX,
MBOAT1, MBOAT7, MBTPS1, MCC, MCF2L, MCM10, MCM4, MCM5, MCM6, MCOLN1, MCOLN2, MCPH1-DT, MCTP2, MDC1, MDGA1, MDS2, ME1, MEAK7, MED13, MED24, MED25, MED27, MED31, MED6, MED8,
MEGF11, MEI1, MEIOB, MEIOSIN, MEIS1, MEN1, MEOX2, MERTK, METTL13, METTL15, METTL17, METTL22, METTL24, METTL2A, METTL2B, METTL4, METTL8, MEX3A, MEX3D, MFSD1, MFSD8, MGAT5, MGAT5B, MGME1, MIA3,
MICAL3, MICALL2, MID1, MIER2, MIGA2, MIIP, MINDY3, MIOS, MIR181A1HG, MIRLET7BHG, MIX23, MKI67, MKLN1, MKNK1-AS1, MKNK2, MLLT1, MLXIPL, MMP1, MMP11, MMP12, MMP9, MN1, MOGAT2, MORC1, MORF4L1,
MORN1, MOV10L1, MOXD1, MPDZ, MPHOSPH10, MPHOSPH6, MPHOSPH9, MPP7, MPRIP, MPV17, MRE11, MREG, MRGBP, MROH6, MRPL10, MRPL11, MRPL12, MRPL15, MRPL18, MRPL21, MRPL27, MRPL36, MRPL37, MRPL4, MRPL47,
MRPL9, MRPS17, MRPS21, MRPS27, MRPS5, MRS2, MS4A13, MSC-AS1, MSH3, MSH4, MSH6, MSX1, MTA1, MTCH1, MTCL2, MTDH, MTERF1, MTFR1L, MTFR2, MTG2, MTHFD1, MTHFD1L, MTMR1, MTMR14, MTMR2,
MTMR3, MTMR7, MTPAP, MTR, MTSS2, MUC16, MUC2, MUC20, MUC22, MUC4, MVP, MX1, MX2, MYADML2, MYBBP1A, MYBL2, MYBPC2, MYCBP2, MYCT1, MYH6, MYL1, MYL12A, MYL4, MYLK4, MYO10,
MYO15B, MYO18A, MYO18B, MYO19, MYO1E, MYO5C, MYO6, MYO7A, MYO9B, MYOF, MYOM3, MYPN, MYRF, MYT1, N4BP2, N4BP3, NAA60, NAB2, NADK, NALCN, NANP, NAP1L4, NAT14, NAV2, NBEA,
NBEAL1, NBPF1, NBPF3, NCAM2, NCAN, NCAPD2, NCAPD3, NCAPG, NCAPG2, NCBP3, NCF1, NCKAP1, NCKIPSD, NCLN, NCOA3, NCOR1, NDC1, NDUFAF7, NDUFB4, NDUFB5, NDUFC1, NECAB2, NECTIN2, NEDD1, NEIL1,
NEIL2, NEK1, NEK2, NELFCD, NELFE, NELL2, NEU3, NEURL4, NEUROD4, NF1, NFATC1, NFIB, NFIC, NFKBIB, NFS1, NGDN, NGEF, NHEJ1, NHERF2, NICOL1, NIN, NIPA1, NIPAL4, NIPSNAP2, NIT2,
NKAIN3, NKD2, NLE1, NLGN1, NLRC5, NLRP11, NLRP14, NLRP2, NLRP4, NLRX1, NMRAL1, NMT2, NMU, NOC3L, NOL11, NOP2, NOS2, NOS3, NOTCH1, NOTCH4, NOTUM, NPHP1, NPM1, NQO1, NR2C1,
NR2C2AP, NRBP2, NRCAM, NRDC, NRF1, NRP2, NRXN1, NSMAF, NSMCE1, NT5C3A, NT5DC3, NTAQ1, NTM, NTPCR, NTRK3, NTSR2, NUAK1, NUBP2, NUBPL, NUCB2, NUDCD1, NUDT13, NUDT19, NUF2, NUP153,
NUP160, NUP188, NUP210, NUP214, NUP35, NUP37, NUP42, NUP50, NUP54, NUP62CL, NUP88, NUPR1, NUTM1, NVL, NWD2, NXN, OAF, OAS2, OBI1-AS1, OBSCN, ODAD2, ODR4, OFD1, OGDH, OGDHL,
OGFOD2, OGFR, OGFRL1, OLFM4, OLFML2B, OLFML3, OLR1, OPN4, ORAI2, ORC2, ORC3, OSBPL10, OSBPL11, OSBPL3, OSBPL7, OSR2, OSTC, OTUD5, OTX2-AS1, OXA1L, P2RX1, P2RX2, P2RY6, P4HA3, PA2G4,
PABPC1, PABPC1L, PABPC5, PACRGL, PAG1, PAK1, PAM, PANX1, PAPOLA, PAPPA2, PAQR8, PARP11, PARP2, PARP4, PARP6, PARP8, PARVB, PASD1, PASK, PAX7, PBRM1, PCBP2, PCBP3, PCDH10, PCDH11X,
PCDH15, PCDH7, PCED1A, PCGF3-AS1, PCIF1, PCLAF, PCLO, PCM1, PCMT1, PCNT, PCNX1, PCNX3, PCNX4, PDCD1, PDCD6IP, PDE11A, PDE12, PDE1C, PDE4D, PDE4DIP, PDE6A, PDE6B, PDE7B, PDGFD, PDGFRL,
PDIA2, PDIA4, PDIA5, PDIA6, PDK1, PDK3, PDS5B, PDXDC1, PDZD7, PDZRN4, PEAR1, PELP1, PEX19, PEX6, PFDN1, PFKL, PFKP, PFN2, PGAP1, PGAP6, PGBD1, PGD, PGPEP1L, PHACTR2, PHACTR3,
PHF14, PHF20, PHF20L1, PHF8, PHIP, PHLDA3, PHLPP1, PHTF1, PHYH, PI4KA, PIAS2, PIBF1, PIGG, PIK3C3, PIK3R1, PIK3R4, PIMREG, PINX1, PIP5KL1, PISD, PITPNM1, PITPNM2, PITRM1, PIWIL3, PKD1L1,
PKD1L2, PKD2L1, PKIA, PKN1, PKNOX1, PLA1A, PLA2G4F, PLAG1, PLB1, PLCB2, PLCB3, PLCD1, PLCH1, PLCXD1, PLD1, PLEC, PLEKHA4, PLEKHA5, PLEKHA7, PLEKHB1, PLEKHB2, PLEKHG1, PLEKHG2, PLEKHG3, PLEKHG4B,
PLEKHH3, PLK2, PLK4, PLK5, PLOD2, PLOD3, PLP2, PLRG1, PLXDC1, PLXDC2, PLXNA2, PLXNA3, PLXNB2, PM20D2, PMS2, PNMA8A, PNPLA3, PNPLA5, PNPT1, PODN, PODXL2, POGZ, POLA2, POLD2, POLDIP3,
POLE, POLE2, POLN, POLR1E, POLR2E, POLR2G, POLR3A, POLRMT, POP4, POU2F1, POU2F3, POU5F1, POU6F1, PPARGC1B, PPAT, PPDPF, PPEF1, PPFIA3, PPIE, PPIG, PPIL2, PPIL4, PPP1CA, PPP1R12B, PPP1R1C,
PPP1R21, PPP1R9B, PPP2R5C, PPP4R2, PPP4R4, PPP6R1, PPP6R3, PRAMEF11, PRDM10, PRDM15, PRDX1, PREB, PRELID2, PREX1, PREX2, PRICKLE1, PRIM2, PRKAA1, PRKAG3, PRKD3, PRMT1, PRODH, PROS1, PRP4K, PRPF38A,
PRPF40A, PRR12, PRRC2B, PRRC2C, PRRG1, PRRG2, PRRX1, PRSS21, PRSS27, PRSS53, PRTFDC1, PSG6, PSIP1, PSKH2, PSMA8, PSMB2, PSMD13, PSMD6, PSME4, PSPC1, PSPH, PTBP1, PTCD3, PTCH2, PTF1A,
PTGES3, PTGFR, PTGR1, PTGR3, PTK2, PTPN11, PTPN13, PTPRD, PTPRE, PTPRG, PTPRH, PTPRM, PTPRN, PTPRN2, PTPRR, PTPRU, PUS1, PUS7L, PVR, PXDN, PXMP4, PYGL, PYGM, PYHIN1, PYM1,
PYROXD2, QARS1, QDPR, QKI, QSOX1, QTGAL, R3HCC1L, R3HDM2, RAB12, RAB1A, RAB22A, RAB2B, RAB3IP, RAB40C, RAB4A, RAB5C, RAB6B, RABEP1, RABGAP1L, RAC3, RAD51, RAD51B, RAD52, RAD54B, RADX,
RAI1, RALBP1, RALGAPB, RALY, RALYL, RAN, RANBP2, RAPGEF1, RAPGEF2, RAPGEF6, RARA, RASA3, RASGRP3, RASIP1, RASL11B, RAVER1, RAVER2, RB1CC1, RBBP6, RBBP8, RBFA, RBFOX2, RBM10, RBM24, RBM28,
RBM34, RBM41, RBM5, RBM6, RBMS2, RBMS3, RBMX, RC3H1, RCBTB1, REC8, RECQL, RELB, RELCH, RELN, REPS1, RER1, RERG, REV3L, RFC3, RFNG, RFWD3, RFX1, RFX8, RFXANK, RGL3,
RGMB, RGP1, RGS10, RGS12, RGS3, RGS9, RHBDD3, RHBDF2, RHNO1, RHOBTB1, RHOJ, RHPN2, RIBC1, RIDA, RIMKLA, RIMS2, RIMS3, RINT1, RIPK2, RIT2, RNF111, RNF123, RNF145, RNF146, RNF166,
RNF17, RNF20, RNF212, RNF213, RNF220, RNF25, RNF31, RNF40, RNFT2, RNGTT, RNH1, RNMT, ROBO1, ROBO2, ROBO3, RPA1, RPAP1, RPL12, RPL13, RPL26L1, RPL3, RPL30, RPL3L, RPL41, RPN1,
RPP30, RPRD2, RPS3A, RPS9, RPTOR, RPUSD3, RRBP1, RRM1, RRM2, RRP12, RRP1B, RSF1, RSL1D1, RSPH1, RSPH6A, RSRC2, RTCB, RTKN, RTN2, RTN4, RTP5, RTTN, RUNDC3A, RUVBL2, RYR1,
RYR2, S100A12, S100A13, S100B, SACK1A, SACK1D, SACK1E, SACM1L, SAFB, SAMD10, SAMM50, SAMTOR, SAP30L, SAR1A, SARS2, SART1, SASH1, SBNO2, SCAF4, SCAMP1, SCFD1, SCFD2, SCGB1D1, SCLT1, SCN10A,
SCN2A, SCN5A, SCN7A, SCNN1D, SCUBE3, SCYL3, SDAD1, SDCBP, SDK2, SDS, SEC14L6, SEC16A, SEC22A, SEC24C, SEC31A, SEC63, SECTM1, SEH1L, SEL1L2, SEL1L3, SELENOW, SELL, SEMA4D, SEMA5B, SEMA6A,
SEMA7A, SENP1, SERAC1, SERINC2, SERINC3, SERPINA12, SERPINB2, SERTAD3, SETBP1, SETD1A, SETX, SEZ6, SF3B3, SFI1, SFRP4, SFT2D1, SFXN2, SGIP1, SGSM3, SGTB, SH2D3A, SH2D4B, SH3BP5L, SH3GL2, SH3PXD2B,
SH3TC1, SHANK2, SHC1, SHC2, SHKBP1, SIAH3, SIGIRR, SIPA1, SIRT3, SIRT5, SIX4, SKA1, SKA3, SKAP2, SKIC3, SKP2, SLAIN1, SLAIN2, SLC10A7, SLC12A3, SLC12A6, SLC13A5, SLC14A2, SLC15A3, SLC15A5,
SLC16A10, SLC16A3, SLC19A1, SLC1A6, SLC22A15, SLC22A23, SLC22A31, SLC24A4, SLC25A10, SLC25A13, SLC25A22, SLC25A26, SLC25A31, SLC25A41, SLC25A5, SLC26A6, SLC27A3, SLC28A1, SLC28A3, SLC29A2, SLC29A3, SLC29A4, SLC2A1-DT, SLC2A14, SLC2A7,
SLC30A6, SLC33A2, SLC35D1, SLC35F2, SLC36A1, SLC36A4, SLC37A1, SLC37A2, SLC37A3, SLC38A7, SLC38A8, SLC38A9, SLC39A1, SLC39A4, SLC41A1, SLC43A3, SLC44A2, SLC45A4, SLC4A11, SLC4A7, SLC68A1, SLC6A13, SLC6A15, SLC6A2, SLC6A6,
SLC71A2, SLC7A1, SLC7A3, SLC7A9, SLC9A2, SLC9A7, SLC9A9, SLC9C2, SLCO1C1, SLCO5A1, SLCO6A1, SLEAR, SLFN13, SLIT1, SLU7, SLX4, SMAD5, SMAGP, SMARCA5, SMARCC1, SMARCD3, SMC1A, SMC5, SMC6, SMCHD1,
SMCO4, SMDT1, SMG1, SMG5, SMG9, SMIM20, SMS, SMU1, SMUG1, SMURF2, SMYD1, SNAP25, SNAPC2, SNAPC4, SND1, SNHG1, SNHG16, SNPH, SNRNP40, SNRNP48, SNRNP70, SNRPA, SNRPD1, SNTG2, SNX1,
SNX14, SNX24, SNX30, SNX32, SNX4, SNX5, SORBS2, SORBS3, SORCS2, SORL1, SOS2, SOX5, SP100, SP6, SPACA9, SPAG16, SPAG9, SPANXN2, SPATA17, SPATA20, SPATA22, SPATA24, SPATA6L, SPATS2, SPATS2L,
SPC25, SPCS3, SPDL1, SPECC1, SPG11, SPINK2, SPMIP10, SPMIP2, SPMIP9, SPOCK2, SPPL3, SPRTN, SPRYD3, SPSB2, SPTBN5, SRBD1, SRC, SREBF2, SRI, SRP19, SRP54, SRPRB, SRRM3, SRRT, SRSF9,
SS18L1, SSBP2, SSBP4, SSU72, ST3GAL5, ST8SIA4, STAG1, STAG3, STAMBP, STARD9, STAT1, STEAP1B, STIL, STIM2, STK10, STK11, STK25, STK31, STK32B, STK32C, STK35, STK36, STMN2, STMN4, STOML3,
STOX1, STRADA, STRN3, STT3B, STX18, STX18-AS1, STX3, STX7, STX8, STXBP5-AS1, STXBP5L, STYX, SUDS3, SUGP1, SUGP2, SULF1, SULF2, SULT4A1, SUMF2, SUOX, SUPT16H, SUPT5H, SUZ12, SYBU, SYCE1L,
SYCP2, SYCP2L, SYMPK, SYNE2, SYNE3, SYNPR, SYNRG, SYT13, SYT6, TAB3, TACC2, TADA2A, TAF4B, TAF8, TAGLN2, TANGO6, TAOK1, TAPT1, TARBP1, TARDBP, TARS2, TASOR, TATDN1, TATDN3, TBC1D10B,
TBC1D15, TBC1D2, TBC1D22A, TBC1D32, TBC1D9, TBC1D9B, TBCD, TBCE, TBL3, TBP, TCEA2, TCERG1, TCERG1L, TCF12, TCF19, TCF25, TCF7L1, TCF7L2, TCFL5, TCIRG1, TCL1B, TCP11L1, TCP11L2, TDG, TDRD3,
TDRP, TEKT3, TEKT5, TELO2, TEP1, TET3, TEX10, TEX2, TEX264, TEX29, TEX35, TEX55, TF, TGDS, TGFBR2, TGFBRAP1, THADA, THOC3, THOC5, THRB, THSD7B, THUMPD2, TIA1, TIAL1, TIGD4,
TIMELESS, TIMMDC1, TJP1, TLE2, TLE3, TLE6, TLN1, TLN2, TLR8-AS1, TM2D2, TM9SF3, TMC2, TMCC2, TMED2, TMED9, TMEM102, TMEM105, TMEM106A, TMEM106B, TMEM106C, TMEM130, TMEM131L, TMEM132A, TMEM143, TMEM150A,
TMEM154, TMEM161B, TMEM176A, TMEM184B, TMEM201, TMEM245, TMEM258, TMEM259, TMEM270, TMEM39B, TMEM41B, TMEM45B, TMEM50B, TMEM63C, TMEM68, TMEM87B, TMEM88, TMEM94, TMF1, TMOD2, TMPRSS11F, TMPRSS13, TMPRSS3, TMPRSS4, TMPRSS6,
TMPRSS9, TMTC1, TMTC4, TMX1, TNC, TNFRSF10A-DT, TNFRSF25, TNIK, TNK1, TNKS, TNKS2, TNNT2, TNPO1, TNPO2, TNRC18, TNRC6A, TOM1L1, TOMM34, TOMM40L, TOMM6, TOP1MT, TOP2A, TOP2B, TOP3A, TOP3B,
TOP6BL, TOPBP1, TOR1AIP2, TP53BP1, TP53I11, TP53I13, TPGS2, TPM3, TPMT, TPP2, TPT1-AS1, TPTE, TPTE2, TPX2, TRABD2B, TRAIP, TRAK2, TRAM1, TRANK1, TRAPPC10, TRDMT1, TREML4, TRIM11, TRIM25, TRIM3,
TRIM31, TRIM41, TRIM45, TRIM55, TRIM71, TRIM8, TRIP12, TRMT112, TRMT2B, TRMT44, TRMT6, TROAP, TRPA1, TRPC4, TRPC4AP, TRPM2, TRPM3, TRPM5, TRPS1, TRPV1, TSC1, TSEN54, TSGA10, TSPAN11, TSPAN12,
TSPAN31, TSPEAR, TSPOAP1, TSPYL2, TSR3, TTBK1, TTBK2, TTC21A, TTC21B, TTC27, TTC3, TTC34, TTC39C, TTC5, TTC7B, TTF1, TTK, TTLL1, TTLL10, TTLL2, TTLL7, TTYH2, TTYH3, TUBGCP3, TULP2,
TULP4, TUT4, TUT7, TXNDC11, TXNDC12, TXNRD2, UACA, UBA6, UBAP2L, UBC, UBE2C, UBE2D4, UBE2E3, UBE2I, UBE2J1, UBE2J2, UBE2M, UBE2Q2, UBE2W, UBE3B, UBE3C, UBLCP1, UBR4, UBR5, UCHL1-DT,
UCK1, UCP1, UFD1, UGDH, UGGT1, UGGT2, UGT3A1, UHRF1, ULBP1, ULK1, ULK2, ULK4, UMODL1, UNC13A, UNC13C, UNC50, UNC5B, UPF1, UPF3A, UPP1, UQCC3, UQCC6, URB1, URB2, URM1,
USF2, USH2A, USP10, USP14, USP24, USP31, USP32, USP33, USP34, USP35, USP36, USP44, USP48, USP6, UTP18, UTP6, UTRN, UTS2, UVSSA, VAMP5, VAV3, VDAC1, VDAC2, VEZF1, VHL,
VIT, VNN1, VPS16, VPS28, VPS33A, VPS39, VPS52, VPS53, VPS72, VPS8, VRK1, VRK2, VSIG2, VSX1, VWA7, VWA8, VWCE, VWDE, WAC, WARS1, WASHC2C, WBP11, WBP2, WBP4, WDFY1,
WDFY3, WDFY4, WDHD1, WDR17, WDR24, WDR27, WDR3, WDR37, WDR43, WDR44, WDR45, WDR46, WDR54, WDR55, WDR59, WDR62, WDR64, WDR75, WDR90, WDR97, WDSUB1, WDTC1, WFDC2, WFIKKN2, WIPI2,
WNK2, WNT5B, WRAP53, WRN, WRNIP1, WWC1, WWTR1, XAB2, XCL1, XDH, XIRP2, XK, XPNPEP1, XPNPEP3, XPOT, XRCC1, XRCC5, XRN2, YAE1, YARS1, YIF1A, YIPF5, YIPF7, YJU2B, YTHDC2,
ZAN, ZBBX, ZBTB11, ZBTB17, ZBTB41, ZC3H18, ZC3H7A, ZCWPW1, ZDHHC2, ZDHHC3, ZFAND2A, ZFAND4, ZFAT, ZFHX4, ZFHX4-AS1, ZFP1, ZFP36L1, ZFP82, ZFYVE1, ZFYVE9, ZKSCAN1, ZKSCAN2, ZKSCAN8, ZMIZ1, ZMPSTE24,
ZMYM1, ZMYM2, ZMYM4, ZMYND12, ZMYND8, ZNF114, ZNF138, ZNF174, ZNF18, ZNF195, ZNF225, ZNF23, ZNF230, ZNF283, ZNF292, ZNF30, ZNF317, ZNF33B, ZNF345, ZNF346, ZNF354B, ZNF384, ZNF391, ZNF418, ZNF436,
ZNF446, ZNF468, ZNF471, ZNF486, ZNF492, ZNF507, ZNF512B, ZNF516-DT, ZNF517, ZNF534, ZNF543, ZNF556, ZNF557, ZNF560, ZNF565, ZNF568, ZNF569, ZNF573, ZNF583, ZNF594, ZNF598, ZNF610, ZNF611, ZNF614, ZNF615,
ZNF618, ZNF620, ZNF622, ZNF641, ZNF648, ZNF668, ZNF676, ZNF678, ZNF679, ZNF687, ZNF70, ZNF701, ZNF707, ZNF709, ZNF710, ZNF726, ZNF728, ZNF738, ZNF766, ZNF774, ZNF776, ZNF778, ZNF780A, ZNF813, ZNF844,
ZNF85, ZP3, ZP4, ZPLD1, ZSCAN1, ZSCAN18, ZSCAN4, ZSWIM4, ZSWIM7, ZSWIM8, ZWILCH, ZXDC, ZYG11A, ZZEF1, ZZZ3
